# degeneration

Organism: Homo sapiens
Source: Harmonizome dataset GeneRIF Biological Term Annotations
Set type: biological term
Association: gene-biological term associations from literature-supported statements describing functions of genes
Measurement: association by literature curation

Genes (546):
ABCA1, ABCA4, ABCD1, ABCG1, ABCG2, ACAN, ACE, ACO1, ADAMTS4, ADAMTS5, ADH1B, ADIPOR1, AGER, AHR, AKR1B1, AKT1, AKT2, AKT3, ALDH1A1, ALMS1, ALS2, AMPH, ANGPTL2, ANKH, AOC3,
AP1B1, AP2A1, AP2A2, AP2B1, APOA1, APOB, APOD, APOE, APP, AQP4, AR, ARF5, ARMS2, ARNT, ASPN, ATL1, ATP5F1A, ATP6AP2, ATP6V1H, ATP7A, ATP8B1, ATXN1, ATXN1L, ATXN3, ATXN7,
BACE1, BAG1, BBS1, BDNF, BEAN1, BEST1, BEST2, BMP4, BMP7, BMPR2, C1QTNF5, C2, C3, C5, C9orf72, CA1, CA4, CACNA1A, CACNG3, CADM3, CALB2, CAMK1, CAMK2A, CAND1, CAPN1,
CAPN2, CAPN5, CAPNS2, CASP3, CASP6, CASP9, CAST, CBR1, CBR3, CCL2, CCL24, CCN2, CCR2, CCR3, CD34, CD36, CD74, CDHR1, CDK1, CDKN2B-AS1, CDR2, CEP290, CERKL, CETP, CFB,
CFD, CFH, CFHR1, CFHR3, CFHR5, CFI, CFP, CHI3L1, CHMP2B, CILP, CLTCL1, CNGB3, CNMD, CNOT3, CNR1, CNTF, CNTN4, CNTNAP1, COL10A1, COL1A2, COL4A4, COL8A1, COL9A2, COMT, CRB1,
CRP, CRX, CSRP1, CST3, CTNNB1, CTSB, CX3CR1, CXCL1, CYP46A1, CYP7B1, DCTN1, DCUN1D1, DDIT4, DDX10, DECR1, DEL10Q26, DFFA, DMD, DNM2, DTNA, DYNC1H1, DYRK1A, DYSF, EDN1, EEF1A1,
EFEMP1, EIF2AK2, EIF2S1, EIF4A2, ELF3, ELN, ELOVL4, ENO2, EPAS1, EPHA4, EPO, ERBB2, ERCC2, ERCC6, ERLIN2, EVPL, EZR, F2RL1, FABP3, FADD, FADS1, FAM53B, FAS, FASLG, FBLN5,
FGF2, FHL1, FKBPL, FLVCR1, FMOD, FN1, FOS, FOXO1, FOXP2, FRK, FSCN2, FUS, GABRG1, GABRG2, GABRG3, GALNS, GALNT3, GAP43, GARS1, GAS6, GBE1, GBF1, GDF5, GDF6, GDNF,
GFAP, GFER, GJC2, GLB1, GLS, GLUD1, GLUD2, GNAI1, GOT1L1, GPI, GPR37, GRN, GSK3B, GSTM1, GSTM3, GSTP1, GSTT1, GSTZ1, GUCA1A, GUCY2D, H2BC13, H2BC14, HAPLN1, HCRTR1, HDAC6,
HERPUD1, HFE, HGF, HIF1A, HIP1, HLA-B, HLA-DRB1, HMCN1, HMOX1, HMOX2, HMX1, HNRNPA1, HNRNPA2B1, HNRNPDL, HOXC13, HOXD10, HP, HPRT1, HSP90AA1, HSP90AA5P, HSPA12B, HSPA1A, HSPA5, HSPB1, HTRA1,
HTT, IAPP, ICAM1, IGF1, IGF1R, IGSF8, IHH, IL17A, IL17RA, IL18, IL1B, IL27RA, IL33, IL6, IMMT, IMPDH1, INTS6, IREB2, JUN, KCNJ10, KCNJ11, KCNJ13, KCNQ4, KDR, KIAA1217,
KIF24, KLF5, LDHA, LEP, LEPR, LINGO1, LIPC, LOC643387, LOXL1, LRPAP1, LRRK2, LUM, MAGI2, MAP2K1, MAP2K2, MAPK1, MAPK14, MAPK3, MAPK8, MAPT, MAST4, MATN3, MBP, MCL1, MCOLN3,
MDH1, MDM2, MERTK, MET, MFGE8, MFN1, MFN2, MFRP, MIF, MIR10B, MIR155, MIR21, MIR590, MITF, MME, MMP1, MMP2, MMP28, MMP3, MMP7, MMP9, MRE11, MRI1, MTF1, MTOR,
MYH15, NAXE, NCDN, NDUFS1, NEFH, NEFL, NEGR1, NFE2L2, NFKB1, NGF, NINJ1, NLRP3, NMNAT1, NMNAT2, NOC3L, NOS2, NOS3, NOTCH3, NOTCH4, NPHP1, NPHP3, NPY, NQO1, NR2E3, NRGN,
NUDT1, NUP62, OGG1, OPA1, OPTN, OSBP2, OTX2, P2RX4, PABPN1, PADI2, PAPPA, PARK7, PARP1, PDC, PDE6A, PDE8B, PEBP1, PFN1, PGD, PHGDH, PIN1, PINK1, PITPNM1, PJVK, PKM,
PLAT, PLEKHA1, PLEKHB1, PLP1, POLG, PON1, POSTN, PPARA, PPARGC1A, PPP3CA, PPP3CC, PRDX2, PRDX4, PRKAA1, PRKACA, PRKN, PRMT1, PRMT3, PRMT8, PRNP, PROK1, PROM1, PRPF3, PRPF31, PRPH,
PRPH2, PRRT2, PSAT1, PSEN1, PSEN2, PSMD1, PTEN, PTGS2, PTPA, RAD51, RAD51B, RAN, RANBP2, RBM45, RDH12, RDH8, REG1A, RELA, RGR, RHO, RHOC, RIPK3, RNASE4, RORA, RP1,
RP1L1, RP2, RPE65, RPGR, RPGRIP1, RPGRIP1L, RUNX2, S100B, SARM1, SAXO6, SCARB1, SCN8A, SCN9A, SCRN1, SDHA, SELE, SELL, SELP, SEPTIN2, SERPINE1, SERPINF1, SERPING1, SFPQ, SH3GL1, SIRPB1,
SIRT1, SLC10A4, SLC11A2, SLC19A3, SLC25A13, SLC2A1, SLC3A2, SLC6A3, SLC6A4, SNAI1, SNAP25, SNCA, SNCAIP, SOD1, SOD2, SOX10, SOX8, SOX9, SPARC, SPAST, SPG11, SPP1, SPPL2A, SPTB, SQSTM1,
STAT1, STIP1, STX1A, STX1B, STX8, STXBP1, SUCNR1, SURF1, SYN3, SYP, SYT1, TANC2, TARDBP, TBCE, TBP, TCF7L2, TCFL5, TCP1, TDRD1, TDRP, TEAD4, TF, TFG, TFR2, TGFB1,
TGFBI, THBS1, TIMP1, TIMP2, TIMP3, TLR2, TLR3, TLR4, TMEM106B, TNF, TNFRSF10A, TNFRSF10B, TNFSF10, TNMD, TNXB, TOMM40, TP53, TP73, TRA2B, TRPM4, TSPO, TTBK2, TUBA4A, TUBA4B, TUBB,
TUBB1, TUBB2A, TUBB4B, TULP1, TXN, TYR, UBQLN1, UBQLN2, UCP2, USH1G, VAPB, VCAN, VCL, VCP, VDR, VEGFA, VLDLR, WNT1, WNT5A, WT1, XRCC1
